Exiguobacterium acetylicum: curated Gene Ontology annotations
Source: UniProt-GOA
Evidence codes: EXP inferred from experiment

guanosine kinase activity (molecular function, GO:0106366)
- gsk (Guanosine-inosine kinase): enables, EXP PMID:9357959; enables, EXP PMID:11129609

inosine kinase activity (molecular function, GO:0008906)
- gsk: enables, EXP PMID:11129609; enables, EXP PMID:9357959
